Organism: Drosophila melanogaster
Source: Alliance of Genome Resources curated wild-type expression

Genes expressed here (1):
- Ugt36D1 (UDP-glycosyltransferase family 36 member D1): (adult stage, in situ reporter) PMID:16802334; (adult stage, in situ reporter)

Structure: lobula columnar neuron LC6
Extrinsic lobula columnar neuron whose cell body is in the dorsal lateral cell body rind (Wu et al., 2016). It has its main dendritic arbors in lobula layers 4 and 5B (Wu et al., 2016), with most synapses concentrated in layer 5B (Tanaka and Clark, 2022). There is also some evidence of presynaptic sites in layers 4 and 5B (Wu et al., 2016). Its arbors span approximately 30 optic columns, overlapping with other LC6 cells (Wu et al., 2016). It fasciculates in the anterior optic tract, fasciculating with LC9 (Otsuna and Ito, 2006), and innervates an optic glomerulus in the dorsolateral PVLP, ventral to the one from LC16 (Wu et al., 2016; Morimoto et al., 2020). There are around 60 of these cells per hemisphere and they are cholinergic (Morimoto et al., 2020).
Identifier: FBbt:00003876
Synonyms: LC06; LC6; lobula columnar neuron Lcn6; lobular columnar neuron Lcn6
Parent terms: is a lobula columnar neuron; is a secondary neuron; is a adult cholinergic neuron; is a optic lobe wide-field columnar neuron
